# G-rich strand telomeric DNA binding

Organism: Dictyostelium discoideum
Source: Gene Ontology annotations
Aspect: molecular function
Evidence codes: IBA biological aspect of ancestor

Binding to G-rich, single-stranded, telomere-associated DNA.

Genes annotated directly (1):
- DDB_G0286375 (hypothetical protein): enables, IBA

Identifier: GO:0098505
Parent terms: is a single-stranded telomeric DNA binding
